Organism: Homo sapiens
Source: Enrichr library Virus-Host PPI P-HIPSTer 2020
Set type: human proteins that interact, or are predicted to interact, with a virus or viral protein
Resource: http://phipster.org/

Genes (41):
- VARS1 (valyl-tRNA synthetase 1)
- SRC (SRC proto-oncogene, non-receptor tyrosine kinase)
- EP300 (EP300 lysine acetyltransferase)
- STAT3 (signal transducer and activator of transcription 3)
- ICOS (inducible T cell costimulator)
- CD101 (CD101 molecule)
- BRCA1 (BRCA1 DNA repair associated)
- NPM1 (nucleophosmin 1)
- FASLG (Fas ligand)
- ATM (ATM serine/threonine kinase)
- BAG3 (BAG cochaperone 3)
- STAT1 (signal transducer and activator of transcription 1)
- SRPK2 (SRSF protein kinase 2)
- YWHAQ (tyrosine 3-monooxygenase/tryptophan 5-monooxygenase activation protein theta)
- GRB2 (growth factor receptor bound protein 2)
- DIAPH1 (diaphanous related formin 1)
- FN1 (fibronectin 1)
- ARHGEF4 (Rho guanine nucleotide exchange factor 4)
- SCN2B (sodium voltage-gated channel beta subunit 2)
- CSNK2A1 (casein kinase 2 alpha 1)
- HAPLN1 (hyaluronan and proteoglycan link protein 1)
- VSTM2B (V-set and transmembrane domain containing 2B)
- EZR (ezrin)
- ICAM1 (intercellular adhesion molecule 1)
- YWHAG (tyrosine 3-monooxygenase/tryptophan 5-monooxygenase activation protein gamma)
- TIMD4 (T cell immunoglobulin and mucin domain containing 4)
- YWHAH (tyrosine 3-monooxygenase/tryptophan 5-monooxygenase activation protein eta)
- SFN (stratifin)
- LILRB1 (leukocyte immunoglobulin like receptor B1)
- VCAM1 (vascular cell adhesion molecule 1)
- CD8A (CD8 subunit alpha)
- YWHAB (tyrosine 3-monooxygenase/tryptophan 5-monooxygenase activation protein beta)
- CD4 (CD4 molecule)
- KIR3DS1 (killer cell immunoglobulin like receptor, three Ig domains and short cytoplasmic tail 1)
- LILRB2 (leukocyte immunoglobulin like receptor B2)
- B2M (beta-2-microglobulin)
- SUMO1 (small ubiquitin like modifier 1)
- YWHAE (tyrosine 3-monooxygenase/tryptophan 5-monooxygenase activation protein epsilon)
- ELAVL1 (ELAV like RNA binding protein 1)
- YWHAZ (tyrosine 3-monooxygenase/tryptophan 5-monooxygenase activation protein zeta)
- CD8B (CD8 subunit beta)

Gene list: Human rhinovirus B27 1D
